TG(16:1(9Z)/22:6(4Z,7Z,10Z,13Z,16Z,19Z)/20:4(8Z,11Z,14Z,17Z))
Homo sapiens, Harmonizome dataset HMDB Metabolites of Enzymes

Link: http://www.hmdb.ca/metabolites/HMDB49046
Set type: metabolite
Association: protein-metabolite associations by manual literature curation
Measurement: association by literature curation

Genes (34):
- LIPA (lipase A, lysosomal acid type)
- SLC27A1 (solute carrier family 27 member 1)
- APOC3 (apolipoprotein C3)
- LIPE (lipase E, hormone sensitive type)
- CES1 (carboxylesterase 1)
- DGAT1 (diacylglycerol O-acyltransferase 1)
- LIPF (lipase F, gastric type)
- LIPC (lipase C, hepatic type)
- CEL (carboxyl ester lipase)
- PNPLA3 (patatin like domain 3, 1-acylglycerol-3-phosphate O-acyltransferase)
- CPT1B (carnitine palmitoyltransferase 1B)
- APOE (apolipoprotein E)
- MOGAT1 (monoacylglycerol O-acyltransferase 1)
- APOA5 (apolipoprotein A5)
- PNLIPRP1 (pancreatic lipase related protein 1)
- LIPG (lipase G, endothelial type)
- MGLL (monoglyceride lipase)
- APOA4 (apolipoprotein A4)
- MTTP (microsomal triglyceride transfer protein)
- PLB1 (phospholipase B1)
- P4HB (prolyl 4-hydroxylase subunit beta)
- CETP (cholesteryl ester transfer protein)
- CPT1A (carnitine palmitoyltransferase 1A)
- MOGAT2 (monoacylglycerol O-acyltransferase 2)
- APOA1 (apolipoprotein A1)
- PNPLA4 (patatin like domain 4, phospholipase and triacylglycerol lipase)
- PNLIPRP2 (pancreatic lipase related protein 2 (gene/pseudogene))
- CPT2 (carnitine palmitoyltransferase 2)
- LPL (lipoprotein lipase)
- CD36 (CD36 molecule (CD36 blood group))
- DGAT2 (diacylglycerol O-acyltransferase 2)
- MOGAT3 (monoacylglycerol O-acyltransferase 3)
- APOB (apolipoprotein B)
- PNLIP (pancreatic lipase)
